ZNF366 (zinc finger protein 366)
Homo sapiens, ChEA3 tissue library, endocrine glands

Content: genes co-expressed with the factor in samples of this tissue

Co-expressed genes (300):
PHACTR3 KIRREL3 HSPB2-C11orf52 RP4-803A2.1 ZBP1 RP11-111F16.2 SLC7A10 HSPB2 ALOX15 MTHFD2P2 FAM47B DAOA CYP51A1P1 ST13P15 RP11-797H7.1 EEF1GP7 NDNF COX4I1P2 ARF1P2 RP11-294O2.1 SLC6A4 EEF1GP3 CYP2R1 SH2D3C RP11-57C19.2
TPK1 H3P36 RP1-228H13.1 GAPDHP62 GOLGA6L1 RP11-613F7.1 RP11-9D8.1 GLIPR1L2 RPS12P26 RAB42 HHIPL1 AC092933.4 LDHAL6A TCF7L2 IRGM MTCO2P2 RP11-7D5.2 PAQR7 MDGA1 ZNF670-ZNF695 VWA2 UBE2F-SCLY CADPS RPS27P29 DENND2A
FOLH1 REEP6 TMPRSS7 CCT8P1 RASA2 SPATA31C1 PAOX DAPK1 TMC7 SCN3B CMPK2 SPNS2 HSPE1P10 RP3-403A15.5 APOF RCSD1 CA6 LTO1 CFAP20DC CUL9 ARHGEF28 TIMM10B PNPLA5 ITK CTF1
RP11-467J12.4 SPATA2L MTND5P9 KCNA7 MLKL IGHVII-44-3 LYRM9 SLC30A3 SMIM11 GIPC2 PODNL1 EIF4EBP2 CTC-543D15.1 REXO1L1P RPS4XP17 JTB KLHL33 ANAPC13 MTND2P16 PDE6A SIDT1 DNAJC18 CCDC196 C5AR2 MAS1
ZNF114 SIRPB2 LANCL3 CRPPA LLPH RP11-347C12.3 RP4-701O16.5 C9orf72 PRSS27 RP5-961K14.2 TUSC3 RABAC1 QNG1 SPTSSA SNCAIP RPL23AP74 LRRTM1 DYNC1I2 ZNF619 PPIL6 TMEM239 TPRG1 ACOT13 LRP3 NRN1L
RP11-544A12.5 PRELP ADGRF2P RPL21P135 RP11-473P24.2 RPL21P8 DMBX1 POLR2J4 PEAK3 ABCB9 OPRD1 PSMC6 REEP2 WNT9B SPACA9 SHISAL2A ABHD1 FOXI3 IRF4 HERPUD2 RAB37 ZFR2 NPC1L1 ABCA17P GTPBP3
ZNF879 ZDHHC15 METTL22 AP005901.1 GJD2 ZNF397 RTBDN NDUFB6 TMEM130 CD3G MYO18A TCERG1 AP2S1 DSN1 CARD14 NUP42 POU6F1 BCL2L14 TPGS1 ANKRD29 ZNF527 UPB1 PLEK2 FBXO36 CPT1C
RP13-198D9.4 GRM3 MAMDC4 ZFX RP11-339B9.1 CARD8 PRND STX5 SDR42E1 GNRHR2 MTCL1 ZFP14 TRIM46 TAF3 NPM1P34 RPP38 RAB3IP CYP20A1 GPR157 SEC14L4 METTL16 TSPAN10 SLC45A3 RP11-515E23.1 JAK3
NOL12 GDF5-AS1 STMN3 CTB-134H23.3 DENND2C IGF2BP1 SEPTIN6 SYT16 MPP4 C6orf141 RRP1 ANKEF1 LILRA5 GALNT9 GCFC2 AC004453.8 SERPINA10 SGSM1 FSD1L TMEM213 TAOK3 PSMG4 TRIM7 LMBR1L KCNB1
NME4 CMSS1 TP53INP2 TMEM217 ZNF180 NAGPA ATMIN BAIAP2L1 NPM1P18 POLR3K MAN1A2 PAK3 NPFFR1 NFAM1 RHBDD1 FAM227A PRPSAP1 NLRC3 ZSCAN5A NBPF3 PLEKHH2 TIGAR CCL16 RPL21P33 RAD51D
PIWIL2 RSKR METTL25B GAL3ST4 MZB1 AP4S1 CTD-2542C24.2 PGM2L1 CXCR2 C2orf92 LIN7B TTYH1 PTGES3L RP11-553N16.1 AL354822.1 TMA16 CYB5R4 FTH1P3 RP11-330L19.2 DYNC2H1 CES4A SLC2A3 KCNV1 MRPS17P1 WDR55
SSPOP COLEC11 ZNF382 PITPNM3 SUN3 CEP78 STAC2 GID4 RP11-381O7.3 NLGN3 EXOSC2 TYW5 GAPDHP72 PTK6 LHFPL5 RGMA PHPT1 MTND1P9 CTC-451P13.1 TOLLIP PEX16 VTI1A MROH7-TTC4 FBXO48 AQP6
